Organism: Caenorhabditis elegans
Source: Alliance of Genome Resources disease annotations
Evidence codes: IEA electronic annotation

Associated genes (1):
- F37A4.1 (alpha/beta hydrolase): implicated via orthology, IEA based on ABHD16A (Hsa)

Disease: hereditary spastic paraplegia 86
A hereditary spastic paraplegia characterized by early childhood onset of global developmental delay and early-onset progressive spasticity mainly affecting the lower limbs but also affecting the upper lmbs that has material basis in homozygous or compound heterozygous mutation in the ABHD16A gene on chromosome 6p21.33.
Identifier: DOID:0112342
Synonyms: spastic paraplegia 86 autosomal recessive; SPG86
Parent terms: is a autosomal recessive disease; is a hereditary spastic paraplegia
